microRNA set: chr6 6169304 6169409
Species: Homo sapiens
Database: miEAA, miRBase Cluster precursor

microRNAs (2):
hsa-mir-5683, hsa-mir-7853
